DisGeNET Gene-Disease Associations
Organism: Homo sapiens
Source: Harmonizome
Gene-disease associations sourced from curated repositories, GWAS catalogues, animal models and the scientific literature

Chondrolysis Of Articular Cartilage: FN1
Genital Lichen Sclerosus: CDT1, MSH3, TP53
Retinal Degeneration: NRL
Lipoma Of Corpus Callosum: ALX1, ALX3
Subungual Hyperkeratosis: CARD14, KRT17, MBTPS2, SLURP1, TRPV3
  A thickening of the stratum corneum in the region beneath the nails. (Human Phenotype Ontology, HP_0008392)
Parotid Oncocytoma: FLCN
Infection By Trypanosoma Brucei Brucei: APOA1
Lymphedema Distichiasis Syndrome: FOXC1, FOXC2, KLF4, POU5F1, SLC22A3, SOX2
Sprue-Like Enteropathy: AGT
Vision Disability: ATXN7, CLN6, TSEN2, TSEN34, TSEN54, TTPA
Unilateral Renal Hypoplasia: TBX6
Congenital Cardiomyopathy: KIF20A
Ficolin 3 Deficiency: FCN3
Compound Leukemias: ABCB1, CD33, EVPL, FANCB, MME, TBC1D9
External Carotid Artery Stenosis: APOE, CLEC11A, CXCL9, SPP1, TNFRSF11B
Keratosis Lichenoides Chronica: CARD14, IL36R, IL36RN, NLRP1
Chronic Apical Abscess: TIMP4
Acute Tuberculosis: IFNG
Advanced Cutaneous Melanoma Of The Extremity: ADH1A, SRC
Bone Island: SMUG1
Low T3 Syndrome: ALB, SLC16A10, SLC16A2
Ophthalmoplegia: MYF5
Botryoid Odontogenic Cyst: BCL2, CASP3, TP53
Serpentine Fibula Polycystic Kidney Syndrome: NOTCH2
Otospondylomegaepiphyseal Dysplasia: COL11A2, COL2A1, DPP4
  An osteochondrodysplasia that results from mutations in the COL11A2 gene which results_in enlargement of the located_in epiphysis in located_in hand and located_in foot, distinct facial features, platyspondyly and hearing loss. (Human Disease Ontology, DOID_0080026)
Phosphoglycerate Kinase 1 Deficiency: IMPDH1, PGK1
Isolated Cryptophthalmos: FREM2
Senile Systemic Amyloidosis: ADCYAP1, MZB1, TTR
Spondyloperipheral Dysplasia Short Ulna: COL2A1, SEMA3A
Patchy Hypo- And Hyperpigmentation: LMNA, SMS, UBE2A
